Organism: Mus musculus
Source: MSigDB 2026.2.Mm, Mammalian Phenotype Ontology

Members (93):
- Acd (adrenocortical dysplasia)
- Adcy8 (adenylate cyclase 8)
- Adcyap1 (adenylate cyclase activating polypeptide 1)
- Agtr2 (angiotensin II receptor, type 2)
- Apoe (apolipoprotein E)
- Armc5 (armadillo repeat containing 5)
- Atp1a1 (ATPase, Na+/K+ transporting, alpha 1 polypeptide)
- Avpr1a (arginine vasopressin receptor 1A)
- Avpr1b (arginine vasopressin receptor 1B)
- Cebpb (CCAAT/enhancer binding protein beta)
- Chga (chromogranin A)
- Ciart (circadian associated repressor of transcription)
- Clock (clock circadian regulator)
- Cnr1 (cannabinoid receptor 1)
- Crebrf (CREB3 regulatory factor)
- Crh (corticotropin releasing hormone)
- Crhr1 (corticotropin releasing hormone receptor 1)
- Crtc2 (CREB regulated transcription coactivator 2)
- Cyp11a1 (cytochrome P450, family 11, subfamily a, polypeptide 1)
- Cyp11b1 (cytochrome P450, family 11, subfamily b, polypeptide 1)
- Cyp11b2 (cytochrome P450, family 11, subfamily b, polypeptide 2)
- Dbh (dopamine beta hydroxylase)
- Dhcr7 (7-dehydrocholesterol reductase)
- Dlg4 (discs large MAGUK scaffold protein 4)
- Drd2 (dopamine receptor D2)
- Fkbp5 (FK506 binding protein 5)
- Ghr (growth hormone receptor)
- Gramd1b (GRAM domain containing 1B)
- Gramd1c (GRAM domain containing 1C)
- Grid2 (glutamate receptor, ionotropic, delta 2)
- Gt(ROSA)26Sor (gene trap ROSA 26, Philippe Soriano)
- Gtf2ird1 (general transcription factor II I repeat domain-containing 1)
- H6pd (hexose-6-phosphate dehydrogenase (glucose 1-dehydrogenase))
- Hint2 (histidine triad nucleotide binding protein 2)
- Hmgn1 (high mobility group nucleosomal binding domain 1)
- Hmgn3 (high mobility group nucleosomal binding domain 3)
- Hsd11b1 (hydroxysteroid 11-beta dehydrogenase 1)
- Htr2c (5-hydroxytryptamine (serotonin) receptor 2C)
- Ifitm1 (interferon induced transmembrane protein 1)
- Il1b (interleukin 1 beta)
- Ldlr (low density lipoprotein receptor)
- Lep (leptin)
- Lepr (leptin receptor)
- Lipc (lipase C, hepatic type)
- Mc2r (melanocortin 2 receptor)
- Mchr1 (melanin-concentrating hormone receptor 1)
- Men1 (multiple endocrine neoplasia 1)
- Mpzl3 (myelin protein zero-like 3)
- Mrap (melanocortin 2 receptor accessory protein)
- Myg1 (melanocyte proliferating gene 1)
- Ndufa1 (NADH:ubiquinone oxidoreductase subunit A1)
- Nlgn2 (neuroligin 2)
- Nmu (neuromedin U)
- Nnt (nicotinamide nucleotide transhydrogenase)
- Npy1r (neuropeptide Y receptor Y1)
- Npy2r (neuropeptide Y receptor Y2)
- Npy5r (neuropeptide Y receptor Y5)
- Npy6r (neuropeptide Y receptor Y6)
- Nr3c1 (nuclear receptor subfamily 3, group C, member 1)
- Nr5a1 (nuclear receptor subfamily 5, group A, member 1)
- Ntrk2 (neurotrophic tyrosine kinase, receptor, type 2)
- Pcmt1 (protein-L-isoaspartate (D-aspartate) O-methyltransferase 1)
- Pde8b (phosphodiesterase 8B)
- Pdyn (prodynorphin)
- Pitpna (phosphatidylinositol transfer protein, alpha)
- Pla2g10 (phospholipase A2, group X)
- Plat (plasminogen activator, tissue)
- Pomc (pro-opiomelanocortin-alpha)
- Prlhr (prolactin releasing hormone receptor)
- Prop1 (paired like homeodomain factor 1)
- Rai1 (retinoic acid induced 1)
- Samd1 (sterile alpha motif domain containing 1)
- Scg5 (secretogranin V)
- Selenom (selenoprotein M)
- Serpina6 (serine (or cysteine) peptidase inhibitor, clade A, member 6)
- Slc18a2 (solute carrier family 18 (vesicular monoamine), member 2)
- Slc23a2 (solute carrier family 23 (nucleobase transporters), member 2)
- Sst (somatostatin)
- Star (steroidogenic acute regulatory protein)
- Tacr1 (tachykinin receptor 1)
- Tbx19 (T-box 19)
- Tgfb1 (transforming growth factor, beta 1)
- Tlr2 (toll-like receptor 2)
- Tmem35a (transmembrane protein 35A)
- Traf3 (TNF receptor-associated factor 3)
- Tsc22d3 (TSC22 domain family, member 3)
- Ucn (urocortin)
- Ucn2 (urocortin 2)
- Vgf (VGF nerve growth factor inducible)
- Wfs1 (wolframin ER transmembrane glycoprotein)
- Whrn (whirlin)
- Zeb1 (zinc finger E-box binding homeobox 1)
- Zscan10 (zinc finger and SCAN domain containing 10)

Gene set: MP_ABNORMAL_CORTICOSTERONE_LEVEL
anomalous blood or tissue amount of an adrenocortical steroid that induces glycogen deposition and regulates sodium conservation and potassium secretion
Exact source: MP:0003963
